# mitochondrial ribosomal large subunit rRNA binding

Organism: Mus musculus
Source: Gene Ontology annotations
Aspect: molecular function
Evidence codes: IEA electronic annotation; ISO sequence orthology; ISS sequence or structural similarity

Binding to a mitochondrial large ribosomal subunit RNA (LSU rRNA).

Genes annotated directly (4):
- Mterf4 (mitochondrial transcription termination factor 4): enables, ISS; IEA; ISO
- Mtg2 (mitochondrial ribosome associated GTPase 2): enables, IEA; ISO
- Nsun4 (NOL1/NOP2/Sun domain family, member 4): enables, ISO; ISS
- Rpusd4 (RNA pseudouridylate synthase domain containing 4): enables, IEA; ISO

Identifier: GO:1990400
Synonyms: mitochondrial LSU rRNA binding
Parent terms: is a large ribosomal subunit rRNA binding
